Organism: Homo sapiens
Source: Harmonizome dataset Reactome Pathways
Set type: pathway
Association: protein-pathway associations from curated pathways
Measurement: association by literature curation

Genes (18):
EGLN1, RPS27A, UBE2D1, UBB, HIF1A, ELOB, UBE2D2, CUL2, EGLN3, UBE2D3, EGLN2, UBA52, VHL, HIF3A, UBC, EPAS1, RBX1, ELOC

Gene list: Oxygen-dependent proline hydroxylation of Hypoxia-inducible Factor Alpha
Link: http://www.reactome.org/PathwayBrowser/#/R-HSA-1234176
